Organism: Dictyostelium discoideum
Source: Gene Ontology annotations
Aspect: biological process
Evidence codes: IMP mutant phenotype

Genes annotated directly (1):
- cluA (150 kDa protein): acts upstream of or within, IMP PMID:22980139

GO term: mitochondrial fusion
Merging of two or more mitochondria within a cell to form a single compartment.
Identifier: GO:0008053
Synonyms: mitochondrion fusion
Parent terms: is a mitochondrion organization; is a organelle fusion
